Gene list: 15846300-SuppTable3
Species: Homo sapiens
Database: Harmonizome dataset GeneSigDB Published Gene Signatures
Study: PMID:15846300
Link: http://genesigdb.org/genesigdb/signaturedetail.jsp?signatureId=15846300-SuppTable3
Set type: PubMedID
Association: gene-PubMedID associations by PubMedID of publication reporting gene signature
Measurement: association by data aggregation

Genes (96):
ACTN3, ACY1, ARID4A, ATF4, BDNF, BRF1, CAMP, CCL16, CCR1, CD164, CD58, CDH11, CDH6, CEACAM1, COL4A5, COPS5, CPA1, CPA3, CYCS, CYP2C8, CYP4A11, DPYD, DSP, ELF2, EPS15,
ERCC5, FABP3, FHL1, FNBP1L, GNRH1, GPX3, GSTA4, GSTT1, HCK, HDAC2, HMOX1, HOXD4, IFI35, IGSF3, IL2RB, IMPA2, INPP5A, IRAK1, JUND, LAMA5, LAMB2, LMO2, LMO7, LTBR, LY6E,
MAN2C1, MEIS2, MMP7, NEK1, NF2, NFE2L1, NFIL3, NFIX, NID2, PASK, PCCA, PFKM, PIM1, PLD1, PLD2, PNP, PNRC2, PPIG, PPY, PSMA1, RB1CC1, RBM6, RHCG, S100A2, SATB1,
SERPINB3, SLAMF1, SMAD7, SPINT2, SPOP, SRSF9, STAT4, SYK, TCERG1, TDG, TGFBR3, THOP1, TIMP3, TOR1A, TSPAN31, TYROBP, UBE2B, UBE2E1, VDAC1, VTCN1, ZNF83
